# MERIOLIN 3

Organism: Homo sapiens
Source: DSigDB
Evidence: Therapeutic Target Database

Inhibitor (4):
CCNA2, CDK2, CDK9, PCNA
